Phenotype: Oral motor hypotonia
Species: Homo sapiens
Database: Human Phenotype Ontology gene annotations
Description: Reduced muscle tone of oral musculature. In infants, this feature may be associated with difficulties in breast feeding, and may affect the latch, jaw motions, tongue placement, lip seal, suck/swallow/breathe pattern and overall feeding behavior.
Identifier: HP:0030190
Parent terms: is a Hypotonia

Genes with this phenotype in their diseases (3):
- BICRA (BRD4 interacting chromatin remodeling complex associated protein): Coffin-Siris syndrome 12 (OMIM:619325, 1/12)
- CTNS (cystinosin, lysosomal cystine transporter): nephropathic cystinosis (OMIM:219800)
- HTT (huntingtin): Juvenile Huntington disease (ORPHA:248111, frequent)
